Gene list: cd2bp2
Organism: Homo sapiens
Source: Harmonizome dataset GeneRIF Biological Term Annotations
Set type: biological term
Association: gene-biological term associations from literature-supported statements describing functions of genes
Measurement: association by literature curation
CD2 (cytoplasmic tail) binding protein 2. This gene encodes a bi-functional protein. In the cytoplasm, the encoded protein binds the cytoplasmic tail of human surface antigen CD2 via its C-terminal GYF domain, and regulate CD2-triggered T lymphocyte activation. In the nucleus, this protein is a component of the U5 small nuclear ribonucleoprotein complex and is involved in RNA splicing. A pseudogene has been identified on chromosome 7. Alternative splicing results in multiple transcript variants but their biological validity has not been determined. [provided by RefSeq, Nov 2008] (NCBI Entrez Gene Database, 10421)

Genes (4):
PRPF6, CD2BP2, FYN, CD2
